microRNA set: positive regulation of cellular biosynthetic process (GO:0031328)
Species: Homo sapiens
Database: miEAA, GO Annotations indirect mature

microRNAs (77):
hsa-miR-4677-3p hsa-miR-4775 hsa-miR-520a-3p hsa-miR-6512-3p hsa-let-7i-5p hsa-let-7g-3p hsa-miR-202-3p hsa-miR-6720-5p hsa-miR-125a-5p hsa-miR-203a-3p hsa-miR-302c-3p hsa-miR-499a-3p hsa-miR-106b-5p hsa-miR-4731-5p hsa-miR-186-3p hsa-miR-4662b hsa-miR-5589-5p hsa-miR-6853-5p hsa-miR-520d-3p hsa-miR-214-3p hsa-miR-4647 hsa-miR-519d-3p hsa-miR-4438 hsa-miR-372-3p hsa-miR-302b-3p
hsa-miR-1294 hsa-miR-619-5p hsa-miR-98-5p hsa-miR-204-5p hsa-miR-4640-5p hsa-miR-302d-3p hsa-let-7e-5p hsa-miR-590-3p hsa-miR-4458 hsa-miR-520c-3p hsa-miR-512-3p hsa-miR-335-5p hsa-miR-302e hsa-miR-520b-3p hsa-miR-6506-5p hsa-miR-5089-5p hsa-let-7b-5p hsa-miR-6849-3p hsa-miR-526b-3p hsa-miR-6760-3p hsa-miR-520h hsa-let-7f-5p hsa-miR-106a-5p hsa-miR-302a-3p hsa-miR-373-3p
hsa-miR-520e-3p hsa-miR-6508-3p hsa-miR-17-5p hsa-miR-499b-3p hsa-miR-1208 hsa-miR-23a-3p hsa-miR-100-3p hsa-miR-20b-5p hsa-miR-6504-3p hsa-let-7g-5p hsa-miR-4726-5p hsa-miR-146a-5p hsa-let-7c-5p hsa-let-7d-5p hsa-miR-1-3p hsa-miR-155-5p hsa-let-7a-5p hsa-miR-93-5p hsa-miR-124-3p hsa-miR-7151-3p hsa-miR-4316 hsa-miR-4426 hsa-miR-4735-5p hsa-miR-6807-5p hsa-miR-20a-5p
hsa-miR-4500 hsa-miR-520g-3p
